Organism: Canis lupus familiaris
Source: Gene Ontology annotations
Aspect: biological process
Evidence codes: IEA electronic annotation

Genes annotated directly (1):
- AMH (anti-Mullerian hormone): involved in, IEA

GO term: gonadal mesoderm development
The process whose specific outcome is the progression of the gonadal mesoderm over time, from its formation to the mature structure. The gonadal mesoderm is the middle layer of the three primary germ layers of the embryo which will go on to form the gonads of the organism.
Identifier: GO:0007506
Parent terms: is a developmental process involved in reproduction; is a mesoderm development; is a mesenchyme development; part of gonad development
